# PGR (progesterone receptor)

Organism: Homo sapiens
Source: ChEA3 tissue library, skin
Content: genes co-expressed with the factor in samples of this tissue

Co-expressed genes (300):
IGF1, TNN, VEGFD, CSN3, RP11-551G24.3, CSN1S1, CTD-2545G14.2, LALBA, OR13C9, ZNF736P8Y, IGKV2OR22-4, RP11-348M3.2, REXO1L3P, RP5-892F13.2, ZDHHC20P4, RP11-809N8.6, PADI2, H1-8, POM121L8P, PRR13P3, BNIP3P41, RP3-425P12.4, FXYD6-FXYD2, IGHV1OR15-2, NF1P5,
KB-1592A4.16, NTRK2, ABCA8, PBX2P1, NPY2R, FGF16, ATP8A2P1, LONRF2, SELENOP, PRLR, EGFLAM, PKHD1L1, RP11-195E2.1, LIFR, ABCA9, MGP, C4A, SLC22A8, CPE, SORBS1, SYNM, RP11-78F17.3, ZNF209P, ELOA2, DCLK1,
GGTA1P, OR7E125P, HIPK3, SDHCP1, ITGA9, AC092568.1, NFIA, BRD7P2, PPP1R12B, RPS26P30, OR5AC2, NFIB, ABCA6, CDON, COL14A1, OBP2B, PIK3C2G, DMD, AC006328.1, AC012005.2, IGBP1P5, VN1R53P, FREM1, RORA, RP11-40A7.2,
PPM1L, BCL2, CSRNP3, USP17L3, MAP3K1, DLK1, RP11-831F12.3, ANK2, ATP7A, HOOK3, SMARCA2, EIF4E3, RP13-210D15.4, RP11-178H8.3, PTX4, RP11-440D17.6, RPL21P121, FGL2, LVRN, SESN3, DSG1, ALX4, ZC3H6, SLC40A1, ANGPTL1,
TGFBR3, ECM2, SLC12A2, SPTBN1, NEBL, EPS15, SPARCL1, EMCN, ABCA10, TRIL, ITM2A, MTURN, SEMA3G, HORMAD2, LPP, C2orf78, PREX2, TMT1A, ITPR2, GUSBP9, SCN7A, PCDHB4, CD200R1, ARL5A, ATAD2B,
BLTP1, CYP2G1P, PROS1, TEKT5, UBN2, NR3C2, SVIL, ST6GALNAC4P1, CNOT6L, HDC, ESR1, P2RY14, CHRDL1, ZBTB20, NRG2, TC2N, MAOB, SPTLC3, FHL5, DEFB122, IL22RA2, MAP3K2, IGHA2, ATP5F1AP2, MEF2C,
AFF1, GAN, RP11-841C19.1, BAZ2B, APPL1, RPL31P20, SYNE2, ACTG1P4, ANGPTL5, SLC16A10, RASA4DP, TTC39B, AVPR1A, RP11-12M9.3, LYVE1, PTGER3, OXR1, UTRN, PARM1, RGS5, PLXDC2, CYRIA, GPD1L, ARHGEF12, SCARA5,
UBR3, RAPGEF5, MARCHF1, ATP8B4, DEPTOR, KL, ZMAT1, BRWD1, RETREG1, RPL7AP65, ABCC9, CENPC, MS4A6A, NPY5R, AC004383.3, LRRK2, ANKRD12, SPRY1, SRD5A1, RALGAPA1, KCNA1, FBXW7, PLEKHG1, TET2, EBF1,
AC006033.22, CRYBG3, GHRHR, WDFY3, SASH1, PNRC1, ARAP2, DSC3, SPON1, BRAF, CCSER1, GAB1, HSPA12B, FCER1A, PLXNA4, USP17L4, PALMD, C7, ATG2B, FGD5, OR6F1, CMA1, RP13-228J13.8, COL6A4P2, ABCA5,
ZNF704, LY75, SESTD1, CPA3, PWWP2AP1, CACNB4, USP17L1, MYH11, RMND5A, GUCY1A1, RP11-126F18.2, TRPS1, RP11-342M1.6, TCF4, MLN, TPRG1, SMYD1, DMXL1, FLG2, CX3CR1, TMEM106B, DLG2, ACVR1C, OSBPL8, GALNT16,
DOCK9, CD34, FAM135A, TLL1, HLF, ITM2B, SYNE1, FTH1P24, GASK1B, RNF180, HOMER2, CD302, RP11-478B9.3, EXPH5, PPARGC1A, N4BP2L1, ZC3H11A, LNPEP, LONRF1, ZNF280D, ZNRF2, SHPRH, PJA2, KLF8, ADGRL3,
PEG3, TAF1, RERG, CMAHP, AMY2B, PRSS48, MAN1A1, DBX2, KDM7A, SCEL, MFAP3L, CLIP1, JMY, PCF11, ZNF91, PGAP1, STARD9, DSP, MS4A7, ADAM32, CCSER2, ATP13A4, PANK3, ZNF736, PLEKHA1
